Gene list: Laminin interactions
Species: Homo sapiens
Database: Harmonizome dataset Reactome Pathways 2024
Link: https://reactome.org/PathwayBrowser/#/R-HSA-3000157
Set type: pathway
Association: protein-pathway associations from curated pathways
Measurement: association by literature curation

Genes (30):
- COL18A1 (collagen type XVIII alpha 1 chain)
- COL4A1 (collagen type IV alpha 1 chain)
- COL4A2 (collagen type IV alpha 2 chain)
- COL4A3 (collagen type IV alpha 3 chain)
- COL4A4 (collagen type IV alpha 4 chain)
- COL4A5 (collagen type IV alpha 5 chain)
- COL4A6 (collagen type IV alpha 6 chain)
- COL7A1 (collagen type VII alpha 1 chain)
- HSPG2 (heparan sulfate proteoglycan 2)
- ITGA1 (integrin subunit alpha 1)
- ITGA2 (integrin subunit alpha 2)
- ITGA3 (integrin subunit alpha 3)
- ITGA6 (integrin subunit alpha 6)
- ITGA7 (integrin subunit alpha 7)
- ITGAV (integrin subunit alpha V)
- ITGB1 (integrin subunit beta 1)
- ITGB4 (integrin subunit beta 4)
- LAMA1 (laminin subunit alpha 1)
- LAMA2 (laminin subunit alpha 2)
- LAMA3 (laminin subunit alpha 3)
- LAMA4 (laminin subunit alpha 4)
- LAMA5 (laminin subunit alpha 5)
- LAMB1 (laminin subunit beta 1)
- LAMB2 (laminin subunit beta 2)
- LAMB3 (laminin subunit beta 3)
- LAMC1 (laminin subunit gamma 1)
- LAMC2 (laminin subunit gamma 2)
- LAMC3 (laminin subunit gamma 3)
- NID1 (nidogen 1)
- NID2 (nidogen 2)
